Transcription factor: TEAD4 (TEA domain transcription factor 4)
Species: Homo sapiens
Database: ChEA3 tissue library, all tissues
Content: genes co-expressed with the factor in samples of this tissue

Co-expressed genes (300):
MYBL2, TRIM28, AHCY, PACSIN3, WDR5, TENT5B, EIF3B, LMNB2, PTBP1, POU5F1, NACC1, KLRG2, MRPL12, CARM1, DAG1, RPSA, SRM, RCC2, EIF4G1, ICMT, CLUH, MRPL37, IPO4, LRRC59, TRAP1,
CCDC86, VARS1, NME2, DHX37, PES1, SPINDOC, MYBBP1A, CDCA5, SMPD4, PPM1G, PYCR1, SSRP1, PABPC4, CDC20, EIF3C, ATAD3A, TOMM40, KHSRP, PPP1R14B, AKT1S1, SLC39A1, ADRM1, NPM3, CAD, SNRPB,
RPL8, CCT7, EPHB4, CCT3, TPM2, GCN1, DDX54, EIF5A, ISOC2, NAA50, PHB2, TUFM, KIF1C, HMGA1, KIFC1, FOXM1, LONP1, PHB1, FKBP4, LARGE2, E2F1, PTGES2, SENP3, PRPF19, PGAM1,
PRMT1, SMG5, RNPEP, NOC2L, SLC1A5, SACK1D, SEPHS1, CSE1L, C1QBP, PSMD3, PLK1, CDC25A, UBE2S, UNG, ENTR1, RANGAP1, BCAR1, HNRNPL, HNRNPAB, RRS1, CLDN6, NCLN, TCOF1, TRIP6, HNRNPF,
SLC4A2, VN1R87P, NFE2L1, LRPPRC, TKT, HDGF, SERBP1, PTPA, CDC34, STIP1, NELFB, ZMYND19, NOP9, TRAF7, GATAD2A, TUBB6, POLRMT, VCP, IPO5, PFAS, STRN4, ETF1, RCC1, B4GALT2, CCT4,
TRIP10, RAD23B, UBFD1, GANAB, PKMYT1, ETV4, JPT2, U2AF2, WDR4, SERPINH1, INCENP, MCM4, PPP5C, TSR1, ZSCAN10, HDLBP, BSG, GYS1, DSCC1, TNFRSF12A, FLII, USP5, CCT5, PODXL, GIPC1,
TEAD2, FGFR4, GTF3C1, FBL, POLD1, MAST2, MTHFD1, TNNT1, NECTIN2, EEF2, EIF4H, CDC6, PHKA1, PHF13, IPO7, SAPCD2, DVL1, PA2G4, SLC39A7, CHERP, CYC1, SLC29A2, RPL12, KIF20A, PSMD2,
YBX3, GOT2, ZNF205, SNRPA, MCM2, CBS, SLC5A6, ALYREF, HYOU1, ERF, IRAK1, SAE1, TTLL12, TRIP13, SGCA, RRP9, TPX2, KPNB1, RAC3, TMEM52, PRMT5, MYO1C, MCM5, SHMT2, UBTD1,
BAG6, TUBB4B, REXO4, CYP2S1, CDK16, NSUN2, SZRD1, CLPTM1L, NOMO1, A4GALT, LRRC45, FBXL19, THOP1, ACTN4, TUBG1, CCT6A, NT5DC2, MCM3, ABL1, CDC42EP1, SLC3A2, KIF2C, H2AX, DYNC2I2, RBPMS2,
TICRR, ELAC2, SLC7A5, PLCB3, NCAPD2, POC1A, WWC2, PPRC1, GRWD1, INTS1, PSME3, FASTKD4, MRPS2, ALPG, TK1, PRDX1, SLC27A4, NUP205, CTB-50L17.10, SYDE1, ILRUN, PRPS1, CTPS1, DNAAF5, GPS1,
TRMT61A, RRAS2, SCRIB, ILF3, MDH2, NOB1, LSM4, TMEM201, HSPD1, MLEC, YBX1, PRELID1, HASPIN, CCNA2, AP3D1, PKM, UPF1, YKT6, RANBP1, SMARCD1, SGTA, SMTNL2, SCN4A, DNAJC11, NLE1,
SLC6A8, BYSL, CACNG1, WDR77, ATIC, SOX15, UBQLN4, LRRK1, DAPK3, TMEM250, SPAG5, DAZAP1, GTF2H4, SURF4, ESPL1, NR2F6, BAX, NOLC1, ESRRA, SHC1, IMPDH2, PHGDH, TRIM71, SLC29A1, FHL3
